# ZEB1 GM12878 HG19

Organism: Homo sapiens
Source: ChEA3, ENCODE ChIP-seq library
Content: genes bound by the factor in one ENCODE ChIP-seq experiment

Putative targets (805):
STXBP5 DOCK2 GOT1 SCAI TLCD1 SPTAN1 HUS1 SLC39A14 GLTP MRPS31 WAPL MBLAC2 DRAP1 SNORA16A RPL10A MIR1915 YJU2B RALGPS1 RFC4 AP1S3 S1PR2 ITGB1BP1 UBA6 PRRG4 PSME2
RPL12 MSMO1 AMDHD2 H2AJ NBEAL2 NEK4 ITPR3 PARP4 CCDC51 GUK1 UNC45A FAM8A1 SUMF1 ARRB2 DPH7 RHOT2 MIR1538 MRPS23 TAGLN2 OXSR1 POLE3 MAP2K4 VPS13D CMTM3 CLUHP3
CENPW PPIG WDR53 RBM27 PGM2 MIR320A FAM185A RTKN2 USP53 EPHX2 ACOX3 ZFP64 AP4B1 ODC1 MARCKS ZNF174 SPSB2 S100PBP FBXL9P CD164 NOM1 AGPS CDKL2 CSRNP2 DEPDC5
BIVM ABHD13 NELFA TM9SF2 PCMT1 FAM91A1 CSNK1D RAD52 PTGES3 OFD1 MMAA CLPX TARBP1 SCMH1 INTS9 UBE2O TMEM126A ARF3 SCARNA2 EIF2B3 EZR ERI3 TUBGCP6 LLPH RAB3A
RPPH1 TK1 TUBB2B BTBD1 SPPL3 SPNS1 TBC1D5 CD22 RPS15 ARPC3 CALM2 STARD4 DHCR7 ZBTB49 ZNF419 CIRBP POLR1A ARV1 PPHLN1 TRPM7 RBM45 EMP3 PLEKHJ1 LINC00336 POR
RAD23A GPHRB SELENOW AFTPH LIMA1 ATG14 KAT6A UBE3D SLC38A9 SPIDR NDUFA9 TRIP4 FBXO21 TWF1 FA2H MYO1D CYLD PLPP6 ADD1 MFSD6 DEDD MRM2 RPL21 CCDC86 LSR
NUTF2 MRPL38 PRKRA CXADR PFKFB2 PARD6B SLC38A2 KLHL7 SLC25A23 MAPK13 CEBPZ MTDH CCL22 CDKN2D NAA20 EXD3 TNFRSF13B PHKG2 POLR3E GADD45B TMEM165 GBA1 CAT RNF144A ABHD12
BZW2 EEF1AKMT2 DDX23 RNFT2 ZNF496 ATP6V1G2 RGS9 USP20 MTHFD2 SOD1 SLC25A40 NFKB1 DACT3 SWSAP1 MIEF2 RRP8 COMMD2 SLX4 POLR3D AZIN1 ZNF581 ATF6 PEX3 ZDHHC21 RPF2
RHOV AEN BAZ2A TATDN3 CCT4 FAHD1 IRF6 LY75 GFOD3P CYTH3 PALD1 HMSD NRARP WDR24 TMEM41A TMC4 VWA8 MLF2 ADAT2 PPP1R16B ACO1 SNAI3 TOPBP1 FAM111A KCTD5
WTAP PPP1CC COMMD7 LIMK2 SURF6 SLC15A4 SCAMP4 IQSEC1 RTTN RPS6KB2 MYEF2 MTFR1L POLR3G RBM7 SDAD1 TIPARP NAA50 CAMLG RBM34 NCOA3 ELOC TBCE EXT1 HMGN4 KHNYN
TRPC4AP B3GLCT KLHL3 PJVK SNRNP35 ZNF525 TMEM132A NSL1 KRABD3 ENTPD3 ZCRB1 ECD IL17C TRIM46 DPY19L4 VAMP8 ZC2HC1C DCTN5 SENP6 N4BP2L1 DUS4L PPP1R3E TMEM238 RGS5 EMG1
TFRC FAM204A POLR2L TTC17 RPL3 PI4KA CDK12 ILKAP CCR10 OCIAD2 ACP2 EXO5 STK17A RC3H2 LPAR2 MRPL40 HEMK1 AP1M2 PRDX2 TBC1D22B SNHG11 PRPF18 ZNF180 ALDH3A2 GLS2
MAP3K13 JPT2 RANBP6 GFI1 CCDC88A FBXO28 ATG4B RPL21P28 CIRSR NUDT14 SNAI3-AS1 FAM135A OXCT1 MARCHF6 MYO6 KRAS STYX ZNF146 PUS1 GFUS ETHE1 TSNARE1 P3H4 PIGN TMC6
LYAR IL6R IFT172 TPD52L2 IQCH UBAP2 SSBP2 GALNT4 HIRA FKBP7 ALOXE3 WDR31 SH3GLB1 H3C1 TSC22D4 WNT10A ZNF337 AIG1 AP1B1 QRICH1 RMND5B HYKK RBM39 RPS7 LRBA
ANO8 PRMT6 MNAT1 THOC1 DSTYK PALB2 MRPL11 BTG2 HINT1 CDK5RAP1 NDUFAF3 ENPP5 IMP4 OCEL1 DOLK ORMDL2 MTERF4 SPINT2 BAIAP2L1 MED23 MAPK1IP1L NUF2 TXNDC12 MRS2 VPS37D
LARS2 APIP MRPL44 ELP4 TRMT112 GRAMD1C MOB3A SDR42E1 DDX5 CPLANE2 KIF16B MAK SNORA78 SNRPB ZNF571 KIAA0040 PICK1 COMMD9 COPS7B DCTPP1 MIR2110 PDXDC2P ADPRS CSRNP1 FGF9
TMSB15B ARG2 ATG16L1 USPL1 ZNF70 TASP1 MYH9 AP3B1 MARCHF8 EEFSEC WASHC2C NIPAL3 BUD13 CYCS DEF8 ARL1 PLCB3 ST6GAL1 MCOLN3 GET4 TSPAN4 OSBPL3 RBM12 IRF4 DCLRE1C
HAGH TMSB4X PDE5A SIGIRR GJB2 MYO19 REEP5 ADAM19 ZNF268 JRK ZNF652 FBXO34 LIPT1 DUSP2 LPIN3 FRA10AC1 SRSF11 USP4 SCRN3 SNHG12 LINC00526 EDC4 NUP160 ZNF770 PATJ
ASF1B GAS5 ACTG1 ETAA1 MORC3 CD55 CCDC110 HIF1A MPC2 FADD MRPL10 BAX USP48 ZSCAN25 RPL38 UBE2V2 MDS2 MEPCE TMEM25 SLC19A1 PDS5A ELAPOR1 TMEM179B TM2D3 TMEM138
AHCYL2 NCAPH GTPBP3 PKM STOML1 WASHC2EP MIR4515 FGD2 BCL2L2 QTRT1 DLL4 HELQ MMAB BCL2L2-PABPN1 TESK2 KLHL20 SYNRG CCDC92 ACSF3 TBC1D19 USP33 MTF2 EMX1 PDXDC1 RPL28
CLDN23 KRTCAP2 LRRC56 ZNF25 COMMD4 ELOVL7 MAST3 MAPKBP1 DYNC2I1 KANSL2 KLHL32 ZER1 BCAT2 NFKBIA PTCD3 IFT38 LRRC14 MAP2K1 CREBL2 RDM1 DCAF10 PPCDC ITSN2 TRMT44 RIPK2
GOLGA8B DYNLT2 GCN1 RASGRP1 FCSK LY75-CD302 CCR7 PEX1 ADGRV1 RILPL2 PABPC1L BCL2L13 SETX MED8 MFSD6L CTBS DDIT4 TTC22 EMC3 VPS33A AGL CLEC17A CEP85 TTC4 WDR87
RBM19 PAK1 NSMCE1 FANCD2 XTBD1 SCNN1G CAPN1 STX18-AS1 RGS16 VAC14 EFCAB14 DPH1 PLEKHF1 TSC1 CCAR2 UBE2J2 GEMIN7 PPP4R3B TOR2A CASC3 YKT6 POLB PIGG SLC10A3 H2BC12
HNRNPH3 KLF13 MYLK-AS1 YBEY ZFP36L1 DGAT2 ATP5ME PAN3-AS1 LPCAT3 NUP188 NIF3L1 N4BP3 FBXO46 SMIM26 UBL5 BIRC3 IARS2 RAD51AP2 MRPL19 SNRNP70 ERI1 SNX19 SPIB PPP2R5B KDM1A
JMJD1C MMS19 COQ4 NFKB2 MIR4449 ISG15 SLC7A5P2 MIR4674 GGCX MST1R GRHL3 ZC3H7B ITGB7 FMNL3 TEFM ZFAND1 MYO5B NDUFB7 URGCP-MRPS24 PAFAH1B2 MRPL58 EPHA1 CPNE1 RIC1 POLR1F
SNX8 MFSD1 MRPS33 TRAF3IP2-AS1 COA4 PXK NFKBIL1 NUP133 PHB2 DSTN THOC6 INKA2 WDR93 KANSL3 JMJD4 WASHC2A H4C3 CIAO3 SLC26A2 SNHG7 LTA4H MIR3936HG NLE1 MRTFB RPL36
SF3A3 RAB19 CDC73 SUGP1 AKR1B1 ADAT3 TSLIG3C PCGF1 CD2AP ADORA2A DSG2 TTLL1 TAF13 ZFP3 TGM2 ROGDI TOP3B B3GNT7 ZSCAN16 SLC9B1 PEX11A MDH1 DENND1B NUDT1 DHFR
JUND EBI3 ARHGEF12 TMED9 NR3C2 KAT2B SNRPD3 RBM17 GGACT PARP3 MRPS17 ZNF76 CYC1 ST14 ANKRD46 AAGAB COX10 JPT1 U2SURP ZNF77 PURA RPS19BP1 VAV1 SEC62 POGLUT2
GCC2 NAGPA PPARGC1B ZNF672 ZNF805 ZNF607 BABAM2 CXCR4 SIRT6 JADE1 SH2D3A ABCB9 ARHGEF2 MRFAP1L1 TRAPPC12 GNPTG TAF11 UNC93B1 FAM162A LIG4 TMEM208 NPLOC4 B4GALT7 MTIF3 POU2AF1
TSLIG3B RPS20 SYK RUBCNL YDJC TEX22 DBF4 MIR4530 UBE2D2 RPS5 WDR37 GALNT3 PPFIA1 ZNF292 KIAA1143 MAST4 ELAC1 ATP1A1-AS1 TMEM168 MRI1 TPRKB LRRC40 ABCA5 EME2 HPS4
EHD4 WDR76 CCDC62 GUSB VPS11 KIAA1958 CLCN7 MCCC1 MIR142 DNAJC10 GAPDH SLC16A3 NELFB DNAJC8 ZNF354A LXN H2BC10 IFI30 RPL13AP5 TMBIM1 NDUFA10 ANKRD6 H4C1 GFER HIC1
KAT5 KIF23 SEMA7A CRB3 NIPAL1 POLG2 PEX14 DMAP1 TBX6 DICER1 FOSL1 ATP6V1A RAB5A CLTB OGT DNAJC30 FAM149B1 UIMC1 RPL13A LRRC8B HEBP2 EIF2B2 LMBR1 KIF15 BUD23
ARHGEF1 CDK13 TTLL4 BAG2 COMTD1
